# establishment or maintenance of epithelial cell apical/basal polarity

Organism: Bos taurus
Source: Gene Ontology annotations
Aspect: biological process
Evidence codes: IBA biological aspect of ancestor; IEA electronic annotation

Any cellular process that results in the specification, formation or maintenance of the apicobasal polarity of an epithelial cell.

Genes annotated directly (3):
- PRKCI (protein kinase C iota): involved in, IEA
- PARD3 (par-3 family cell polarity regulator): involved in, IBA; IEA
- MARK2 (microtubule affinity regulating kinase 2): involved in, IEA

Genes annotated directly: involved in, IBA (6):
SCRIB ERBIN MTCL1 LRRC7 CRB2 CRB1

Further genes annotated to more specific terms (8):
CDC42 MSN MYO9A NHERF1 RHOA SH3BP1 SYNE4 WDR1

Identifier: GO:0045197
Parent terms: is a establishment or maintenance of apical/basal cell polarity
Child terms with annotated genes: establishment of epithelial cell apical/basal polarity (7); maintenance of epithelial cell apical/basal polarity (3)
